Organism: Homo sapiens
Source: Gene Ontology annotations
Aspect: cellular component
Evidence codes: IBA biological aspect of ancestor; IPI physical interaction

Genes annotated directly (2):
- TDRD3 (tudor domain containing 3): part of, IPI PMID:28176834; IBA
- TOP3B: part of, IPI PMID:28176834

GO term: DNA topoisomerase III-beta-TDRD3 complex
A protein complex that has DNA topoisomerase type I and RNA topoisomerase activities.
Identifier: GO:0140225
Synonyms: Top3-beta-TDRD3 complex
Parent terms: is a protein-containing complex
